GO term: sulfotransferase activity
Species: Dictyostelium discoideum
Database: Gene Ontology annotations
Description: Catalysis of the transfer of a sulfate group from 3'-phosphoadenosine 5'-phosphosulfate to the hydroxyl group of an acceptor, producing the sulfated derivative and 3'-phosphoadenosine 5'-phosphate.
Identifier: GO:0008146
Synonyms: sulphotransferase activity
Parent terms: is a transferase activity, transferring sulphur-containing groups
Aspect: molecular function
Evidence codes: IDA direct assay; IEA electronic annotation

Genes annotated directly (1):
- kil1 (hypothetical protein): enables, IDA PMID:16367873; IEA

Genes annotated directly: enables, IEA (6):
- cnrC (hypothetical protein)
- DDB_G0270232 (hypothetical protein)
- DDB_G0270564 (hypothetical protein)
- DDB_G0272174 (hypothetical protein)
- DDB_G0274515 (hypothetical protein)
- gtr1 (hypothetical protein)
